Phenotype: metal resistance: decreased (manganese(II) chloride)
Species: Saccharomyces cerevisiae S288C
Database: Saccharomyces Genome Database phenotype annotations
Parent terms: is a metal resistance: decreased

Genes whose perturbation gives this phenotype (328):
- AAG1: overexpression, systematic mutation set, exacerbates toxicity PMID:27693355
- ABP1 (Abp1p): overexpression, systematic mutation set, exacerbates toxicity PMID:27693355
- ACF4 (Acf4p): overexpression, systematic mutation set, exacerbates toxicity PMID:27693355
- ACS2: overexpression, systematic mutation set, exacerbates toxicity PMID:27693355
- ADR1: overexpression, systematic mutation set, exacerbates toxicity PMID:27693355
- AFT1: overexpression, systematic mutation set, exacerbates toxicity PMID:27693355
- AFT2: overexpression, systematic mutation set, exacerbates toxicity PMID:27693355
- ALR1: overexpression, systematic mutation set, exacerbates toxicity PMID:27693355
- ALR2: overexpression, systematic mutation set, exacerbates toxicity PMID:27693355
- AMN1: overexpression, systematic mutation set, exacerbates toxicity PMID:27693355
- ANY1: overexpression, systematic mutation set, exacerbates toxicity PMID:27693355
- APM1: null, systematic mutation set PMID:31024033
- APM2: overexpression, systematic mutation set, exacerbates toxicity PMID:27693355
- AQR1: overexpression, systematic mutation set, exacerbates toxicity PMID:27693355
- ARG3: null, systematic mutation set PMID:31024033
- ARL1: null, systematic mutation set PMID:31024033
- ASH1: overexpression, systematic mutation set, exacerbates toxicity PMID:27693355
- ASK10: overexpression, systematic mutation set, exacerbates toxicity PMID:27693355
- AVT6: overexpression, systematic mutation set, exacerbates toxicity PMID:27693355
- AZF1: overexpression, systematic mutation set, exacerbates toxicity PMID:27693355
- BAS1 (Bas1p): overexpression, systematic mutation set, exacerbates toxicity PMID:27693355
- BBP1: overexpression, systematic mutation set, exacerbates toxicity PMID:27693355
- BCK2: overexpression, systematic mutation set, exacerbates toxicity PMID:27693355
- BDF1: overexpression, systematic mutation set, exacerbates toxicity PMID:27693355
- BEM3: overexpression, systematic mutation set, exacerbates toxicity PMID:27693355
- BIK1 (Bik1p): overexpression, systematic mutation set, exacerbates toxicity PMID:27693355
- BIM1: overexpression, systematic mutation set, exacerbates toxicity PMID:27693355
- BNI4 (Bni4p): overexpression, systematic mutation set, exacerbates toxicity PMID:27693355
- BOI1: null, systematic mutation set PMID:31024033
- BOI2: overexpression, systematic mutation set, exacerbates toxicity PMID:27693355
- BUD2: null, systematic mutation set PMID:31024033
- BUD27: overexpression, systematic mutation set, exacerbates toxicity PMID:27693355
- BUD8: overexpression, systematic mutation set, exacerbates toxicity PMID:27693355
- CAT8: overexpression, systematic mutation set, exacerbates toxicity PMID:27693355
- CBF2: overexpression, systematic mutation set, exacerbates toxicity PMID:27693355
- CDC12: overexpression, systematic mutation set, exacerbates toxicity PMID:27693355
- CDC5: overexpression, systematic mutation set, exacerbates toxicity PMID:27693355
- CDC6: overexpression, systematic mutation set, exacerbates toxicity PMID:27693355
- CDH1: overexpression, systematic mutation set, exacerbates toxicity PMID:27693355
- CIR2: null, systematic mutation set PMID:31024033
- CLA4: overexpression, systematic mutation set, exacerbates toxicity PMID:27693355
- CLB2: overexpression, systematic mutation set, exacerbates toxicity PMID:27693355; null, systematic mutation set PMID:31024033
- CLB3: overexpression, systematic mutation set, exacerbates toxicity PMID:27693355
- CLB5: overexpression, systematic mutation set, exacerbates toxicity PMID:27693355
- CLB6: overexpression, systematic mutation set, exacerbates toxicity PMID:27693355
- CLN3: overexpression, systematic mutation set, exacerbates toxicity PMID:27693355
- COM2: overexpression, systematic mutation set, exacerbates toxicity PMID:27693355
- COQ4: overexpression, systematic mutation set, exacerbates toxicity PMID:27693355
- CQD2: overexpression, systematic mutation set, exacerbates toxicity PMID:27693355
- CRM1: overexpression, systematic mutation set, exacerbates toxicity PMID:27693355
- CRP1: null, systematic mutation set PMID:31024033
- CSC1: overexpression, systematic mutation set, exacerbates toxicity PMID:27693355
- CSI2: overexpression, systematic mutation set, exacerbates toxicity PMID:27693355
- CYC7: null, systematic mutation set PMID:31024033
- CYC8: null, classical genetics PMID:35123133
- DAT1 (Dat1p): overexpression, systematic mutation set, exacerbates toxicity PMID:27693355
- DBP1: overexpression, systematic mutation set, exacerbates toxicity PMID:27693355
- DMA1: overexpression, systematic mutation set, exacerbates toxicity PMID:27693355
- DRE2 (electron carrier DRE2): overexpression, systematic mutation set, exacerbates toxicity PMID:27693355
- DUR12: overexpression, systematic mutation set, exacerbates toxicity PMID:27693355
- ECM22: overexpression, systematic mutation set, exacerbates toxicity PMID:27693355
- ECM23: overexpression, systematic mutation set, exacerbates toxicity PMID:27693355
- ERG11: overexpression, systematic mutation set, exacerbates toxicity PMID:27693355
- ERP1 (Erp1p): null, systematic mutation set PMID:31024033
- ESL2: overexpression, systematic mutation set, exacerbates toxicity PMID:27693355
- EXO1 (Rad2 family nuclease EXO1): overexpression, systematic mutation set, exacerbates toxicity PMID:27693355
- FHL1 (Fhl1p): overexpression, systematic mutation set, exacerbates toxicity PMID:27693355
- FKH1: overexpression, systematic mutation set, exacerbates toxicity PMID:27693355
- FKH2: overexpression, systematic mutation set, exacerbates toxicity PMID:27693355
- FRE2: overexpression, systematic mutation set, exacerbates toxicity PMID:27693355
- FRK1: overexpression, systematic mutation set, exacerbates toxicity PMID:27693355
- GAL4: overexpression, systematic mutation set, exacerbates toxicity PMID:27693355
- GCN4: overexpression, systematic mutation set, exacerbates toxicity PMID:27693355
- GEF1: overexpression, systematic mutation set, exacerbates toxicity PMID:27693355
- GFD2: overexpression, systematic mutation set, exacerbates toxicity PMID:27693355
- GIP3: overexpression, systematic mutation set, exacerbates toxicity PMID:27693355
- GIS1: overexpression, systematic mutation set, exacerbates toxicity PMID:27693355
- GMC1: null, systematic mutation set PMID:31024033
- GRX4: overexpression, systematic mutation set, exacerbates toxicity PMID:27693355
- GSM1: overexpression, systematic mutation set, exacerbates toxicity PMID:27693355
- GTA1: overexpression, systematic mutation set, exacerbates toxicity PMID:27693355
- HAA1: overexpression, systematic mutation set, exacerbates toxicity PMID:27693355
- HAP4 (transcription factor HAP4): overexpression, systematic mutation set, exacerbates toxicity PMID:27693355
- HEH2 (Heh2p): overexpression, systematic mutation set, exacerbates toxicity PMID:27693355
- HLR1: overexpression, systematic mutation set, exacerbates toxicity PMID:27693355
- HMS1: overexpression, systematic mutation set, exacerbates toxicity PMID:27693355
- HMS2: null, systematic mutation set PMID:31024033
- HMT1: null, systematic mutation set PMID:31024033
- HNT2: null, systematic mutation set PMID:31024033
- HOF1: overexpression, systematic mutation set, exacerbates toxicity PMID:27693355
- HOS1: overexpression, systematic mutation set, exacerbates toxicity PMID:27693355
- HOS3: null, systematic mutation set PMID:31024033
- HRD1: overexpression, systematic mutation set, exacerbates toxicity PMID:27693355
- HRP1: overexpression, systematic mutation set, exacerbates toxicity PMID:27693355
- HSF1: overexpression, systematic mutation set, exacerbates toxicity PMID:27693355
- HUL5: overexpression, systematic mutation set, exacerbates toxicity PMID:27693355
- HUR1: null, systematic mutation set PMID:31024033
- IAI11: overexpression, systematic mutation set, exacerbates toxicity PMID:27693355
- ICL1: null, systematic mutation set PMID:31024033
- ICS2: overexpression, systematic mutation set, exacerbates toxicity PMID:27693355
- IKS1: overexpression, systematic mutation set, exacerbates toxicity PMID:27693355
- IME1: overexpression, systematic mutation set, exacerbates toxicity PMID:27693355
- INM1: overexpression, systematic mutation set, exacerbates toxicity PMID:27693355
- INP53: overexpression, systematic mutation set, exacerbates toxicity PMID:27693355
- IPT1: overexpression, systematic mutation set, exacerbates toxicity PMID:27693355
- IRE1 (bifunctional endoribonuclease/protein kinase IRE1): overexpression, systematic mutation set, exacerbates toxicity PMID:27693355
- ISF1: overexpression, systematic mutation set, exacerbates toxicity PMID:27693355
- ITT1 (RBR-type E3 ubiquitin transferase): overexpression, systematic mutation set, exacerbates toxicity PMID:27693355
- IVY1: overexpression, systematic mutation set, exacerbates toxicity PMID:27693355
- KAP120: overexpression, systematic mutation set, exacerbates toxicity PMID:27693355
- KAP122: overexpression, systematic mutation set, exacerbates toxicity PMID:27693355
- KAP123: overexpression, systematic mutation set, exacerbates toxicity PMID:27693355
- KAP95: overexpression, systematic mutation set, exacerbates toxicity PMID:27693355
- KAR1: overexpression, systematic mutation set, exacerbates toxicity PMID:27693355
- KAR9: overexpression, systematic mutation set, exacerbates toxicity PMID:27693355
- KES1 (oxysterol-binding protein KES1): overexpression, systematic mutation set, exacerbates toxicity PMID:27693355
- KEX2: overexpression, systematic mutation set, exacerbates toxicity PMID:27693355
- KIP1: overexpression, systematic mutation set, exacerbates toxicity PMID:27693355
- KIP2: overexpression, systematic mutation set, exacerbates toxicity PMID:27693355
- KIP3 (tubulin-dependent ATPase KIP3): overexpression, systematic mutation set, exacerbates toxicity PMID:27693355
- KSP1: overexpression, systematic mutation set, exacerbates toxicity PMID:27693355
- LDB19: overexpression, systematic mutation set, exacerbates toxicity PMID:27693355
- LIP5: null, systematic mutation set PMID:31024033
- LPP1: null, systematic mutation set PMID:31024033
- LSB3: overexpression, systematic mutation set, exacerbates toxicity PMID:27693355
- LSG1: overexpression, systematic mutation set, exacerbates toxicity PMID:27693355
- MAL31: overexpression, systematic mutation set, exacerbates toxicity PMID:27693355
- MBF1 (multiprotein-bridging factor 1): null, systematic mutation set PMID:31024033
- MBP1: overexpression, systematic mutation set, exacerbates toxicity PMID:27693355
- MBR1 (Mbr1p): overexpression, systematic mutation set, exacerbates toxicity PMID:27693355
- MCM16: null, systematic mutation set PMID:31024033
- MCO32: null, systematic mutation set PMID:31024033
- MFT1: null, systematic mutation set PMID:31024033
- MGA1: overexpression, systematic mutation set, exacerbates toxicity PMID:27693355
- MGA2: overexpression, systematic mutation set, exacerbates toxicity PMID:27693355
- MHP1: overexpression, systematic mutation set, exacerbates toxicity PMID:27693355
- MIP6: overexpression, systematic mutation set, exacerbates toxicity PMID:27693355
- MLF3 (Mlf3p): overexpression, systematic mutation set, exacerbates toxicity PMID:27693355
- MME1: overexpression, systematic mutation set, exacerbates toxicity PMID:27693355
- MMT1 (Mmt1p): overexpression, systematic mutation set, exacerbates toxicity PMID:27693355
- MNL2: overexpression, systematic mutation set, exacerbates toxicity PMID:27693355
- MNN4: overexpression, systematic mutation set, exacerbates toxicity PMID:27693355
- MOT3: overexpression, systematic mutation set, exacerbates toxicity PMID:27693355
- MPH1: overexpression, systematic mutation set, exacerbates toxicity PMID:27693355
- MRN1: overexpression, systematic mutation set, exacerbates toxicity PMID:27693355
- MRX16 (Mrx16p): overexpression, systematic mutation set, exacerbates toxicity PMID:27693355
- MRX3: null, systematic mutation set PMID:31024033
- MSG5: overexpression, systematic mutation set, exacerbates toxicity PMID:27693355
- MSN1: overexpression, systematic mutation set, exacerbates toxicity PMID:27693355
- MSN5 (karyopherin MSN5): overexpression, systematic mutation set, exacerbates toxicity PMID:27693355
- MST28: overexpression, systematic mutation set, exacerbates toxicity PMID:27693355
- MTM1: overexpression, systematic mutation set, exacerbates toxicity PMID:27693355
- MYO2: overexpression, systematic mutation set, exacerbates toxicity PMID:27693355
- NAM8: overexpression, systematic mutation set, exacerbates toxicity PMID:27693355
- NCA2: null, systematic mutation set PMID:31024033
- NDC1 (Ndc1p): overexpression, systematic mutation set, exacerbates toxicity PMID:27693355
- NDD1: overexpression, systematic mutation set, exacerbates toxicity PMID:27693355
- NDJ1: overexpression, systematic mutation set, exacerbates toxicity PMID:27693355
- NDT80: overexpression, systematic mutation set, exacerbates toxicity PMID:27693355
- NEO1: overexpression, systematic mutation set, exacerbates toxicity PMID:27693355
- NFI1: overexpression, systematic mutation set, exacerbates toxicity PMID:27693355
- NMD5: overexpression, systematic mutation set, exacerbates toxicity PMID:27693355
- NOC2: overexpression, systematic mutation set, exacerbates toxicity PMID:27693355
- NUP42: overexpression, systematic mutation set, exacerbates toxicity PMID:27693355
- NYV1: overexpression, systematic mutation set, exacerbates toxicity PMID:27693355
- OST6: null, systematic mutation set PMID:31024033
- OSW7: null, systematic mutation set PMID:31024033
- PAL1: overexpression, systematic mutation set, exacerbates toxicity PMID:27693355
- PAM17: overexpression, systematic mutation set, exacerbates toxicity PMID:27693355
- PAP1: overexpression, systematic mutation set, exacerbates toxicity PMID:27693355
- PBP2: overexpression, systematic mutation set, exacerbates toxicity PMID:27693355
- PCL6: overexpression, systematic mutation set, exacerbates toxicity PMID:27693355
- PDR3: overexpression, systematic mutation set, exacerbates toxicity PMID:27693355
- PEP7: overexpression, systematic mutation set, exacerbates toxicity PMID:27693355
- PFU1 (Pfu1p): overexpression, systematic mutation set, exacerbates toxicity PMID:27693355
- PHO84: overexpression, systematic mutation set, exacerbates toxicity PMID:27693355
- PHO87: overexpression, systematic mutation set, exacerbates toxicity PMID:27693355
- PIR5: null, systematic mutation set PMID:31024033
- PPR1 (Ppr1p): overexpression, systematic mutation set, exacerbates toxicity PMID:27693355
- PPZ1: overexpression, systematic mutation set, exacerbates toxicity PMID:27693355
- PPZ2: overexpression, systematic mutation set, exacerbates toxicity PMID:27693355
- PRK1: overexpression, systematic mutation set, exacerbates toxicity PMID:27693355
- PRR2: overexpression, systematic mutation set, exacerbates toxicity PMID:27693355
- PSP1: overexpression, systematic mutation set, exacerbates toxicity PMID:27693355
- PTC4: overexpression, systematic mutation set, exacerbates toxicity PMID:27693355
- PTH2: overexpression, systematic mutation set, exacerbates toxicity PMID:27693355
- PTK2: overexpression, systematic mutation set, exacerbates toxicity PMID:27693355
- PUN1: null, classical genetics PMID:21223946
- PUS4: overexpression, systematic mutation set, exacerbates toxicity PMID:27693355
- PYK2: null, systematic mutation set PMID:31024033
- RAD53: overexpression, systematic mutation set, exacerbates toxicity PMID:27693355
- RAP1: overexpression, systematic mutation set, exacerbates toxicity PMID:27693355
- RAV2: null, systematic mutation set PMID:31024033
- RBS1: overexpression, systematic mutation set, exacerbates toxicity PMID:27693355
- RCN2: overexpression, systematic mutation set, exacerbates toxicity PMID:27693355
- REG1: overexpression, systematic mutation set, exacerbates toxicity PMID:27693355
- REG2: null, systematic mutation set PMID:31024033
- RGA1: overexpression, systematic mutation set, exacerbates toxicity PMID:27693355
- RHO2: overexpression, systematic mutation set, exacerbates toxicity PMID:27693355
- RHO5: overexpression, systematic mutation set, exacerbates toxicity PMID:27693355
- RIM11: overexpression, systematic mutation set, exacerbates toxicity PMID:27693355
- RLM1: overexpression, systematic mutation set, exacerbates toxicity PMID:27693355
- RPH1: overexpression, systematic mutation set, exacerbates toxicity PMID:27693355
- RPN4: overexpression, systematic mutation set, exacerbates toxicity PMID:27693355
- RQT4: null, systematic mutation set PMID:31024033
- RSC3: overexpression, systematic mutation set, exacerbates toxicity PMID:27693355
- RSP5: overexpression, systematic mutation set, exacerbates toxicity PMID:27693355
- RTK1: overexpression, systematic mutation set, exacerbates toxicity PMID:27693355
- SAP1: overexpression, systematic mutation set, exacerbates toxicity PMID:27693355
- SAP185: overexpression, systematic mutation set, exacerbates toxicity PMID:27693355
- SBE2: overexpression, systematic mutation set, exacerbates toxicity PMID:27693355
- SCD5: overexpression, systematic mutation set, exacerbates toxicity PMID:27693355
- SDH7: overexpression, systematic mutation set, exacerbates toxicity PMID:27693355
- SDS22: overexpression, systematic mutation set, exacerbates toxicity PMID:27693355
- SDS24: null, systematic mutation set PMID:31024033
- SDT1: overexpression, systematic mutation set, exacerbates toxicity PMID:27693355
- SEC12: overexpression, systematic mutation set, exacerbates toxicity PMID:27693355
- SEC61: overexpression, systematic mutation set, exacerbates toxicity PMID:27693355
- SED5: overexpression, systematic mutation set, exacerbates toxicity PMID:27693355
- SEG1: overexpression, systematic mutation set, exacerbates toxicity PMID:27693355
- SEO1: overexpression, systematic mutation set, exacerbates toxicity PMID:27693355
- SET4: overexpression, systematic mutation set, exacerbates toxicity PMID:27693355
- SFB3: overexpression, systematic mutation set, exacerbates toxicity PMID:27693355
- SFI1: overexpression, systematic mutation set, exacerbates toxicity PMID:27693355
- SGN1: overexpression, systematic mutation set, exacerbates toxicity PMID:27693355
- SHE4: null, systematic mutation set PMID:31024033
- SIA1: overexpression, systematic mutation set, exacerbates toxicity PMID:27693355
- SKG6: overexpression, systematic mutation set, exacerbates toxicity PMID:27693355
- SKM1: null, systematic mutation set PMID:31024033
- SKN7: overexpression, systematic mutation set, exacerbates toxicity PMID:27693355
- SKP2: overexpression, systematic mutation set, exacerbates toxicity PMID:27693355
- SLF1: overexpression, systematic mutation set, exacerbates toxicity PMID:27693355
- SLG1: overexpression, systematic mutation set, exacerbates toxicity PMID:27693355
- SLI15: overexpression, systematic mutation set, exacerbates toxicity PMID:27693355
- SLM1 (phosphatidylinositol 4,5-bisphosphate-binding protein): overexpression, systematic mutation set, exacerbates toxicity PMID:27693355
- SLM2: overexpression, systematic mutation set, exacerbates toxicity PMID:27693355
- SLN1: overexpression, systematic mutation set, exacerbates toxicity PMID:27693355
- SLX9: null, systematic mutation set PMID:31024033
- SMF2: overexpression, systematic mutation set, exacerbates toxicity PMID:27693355
- SMP1: overexpression, systematic mutation set, exacerbates toxicity PMID:27693355
- SNI445: overexpression, systematic mutation set, exacerbates toxicity PMID:27693355
- SNT1: overexpression, systematic mutation set, exacerbates toxicity PMID:27693355
- SPC110: overexpression, systematic mutation set, exacerbates toxicity PMID:27693355
- SPC72: overexpression, systematic mutation set, exacerbates toxicity PMID:27693355
- SPG1: null, systematic mutation set PMID:31024033
- SPO23: overexpression, systematic mutation set, exacerbates toxicity PMID:27693355
- SPO77 (Spo77p): overexpression, systematic mutation set, exacerbates toxicity PMID:27693355
- SPT21: overexpression, systematic mutation set, exacerbates toxicity PMID:27693355
- SPT23: overexpression, systematic mutation set, exacerbates toxicity PMID:27693355
- SPT6: overexpression, systematic mutation set, exacerbates toxicity PMID:27693355
- SQS1: overexpression, systematic mutation set, exacerbates toxicity PMID:27693355
- SRS2: overexpression, systematic mutation set, exacerbates toxicity PMID:27693355
- SSK22 (mitogen-activated protein kinase kinase kinase SSK22): overexpression, systematic mutation set, exacerbates toxicity PMID:27693355
- STB3: overexpression, systematic mutation set, exacerbates toxicity PMID:27693355
- STE20: overexpression, systematic mutation set, exacerbates toxicity PMID:27693355
- STE4: overexpression, systematic mutation set, exacerbates toxicity PMID:27693355
- STE5: overexpression, systematic mutation set, exacerbates toxicity PMID:27693355
- STN1: overexpression, systematic mutation set, exacerbates toxicity PMID:27693355
- STP3 (Stp3p): overexpression, systematic mutation set, exacerbates toxicity PMID:27693355
- STU2: overexpression, systematic mutation set, exacerbates toxicity PMID:27693355
- SUB1: overexpression, systematic mutation set, exacerbates toxicity PMID:27693355
- SUM1: overexpression, systematic mutation set, exacerbates toxicity PMID:27693355
- SUT2: overexpression, systematic mutation set, exacerbates toxicity PMID:27693355
- SWA2 (auxilin-like protein SWA2): overexpression, systematic mutation set, exacerbates toxicity PMID:27693355
- SWH1: overexpression, systematic mutation set, exacerbates toxicity PMID:27693355
- SWI5: overexpression, systematic mutation set, exacerbates toxicity PMID:27693355
- SYH1: overexpression, systematic mutation set, exacerbates toxicity PMID:27693355
- SYP1: overexpression, systematic mutation set, exacerbates toxicity PMID:27693355
- TAX4: null, systematic mutation set PMID:31024033
- TBF1: overexpression, systematic mutation set, exacerbates toxicity PMID:27693355
- TCP1: overexpression, systematic mutation set, exacerbates toxicity PMID:27693355
- TDA11: overexpression, systematic mutation set, exacerbates toxicity PMID:27693355
- TEA1: overexpression, systematic mutation set, exacerbates toxicity PMID:27693355
- TGL5: overexpression, systematic mutation set, exacerbates toxicity PMID:27693355
- THI7: overexpression, systematic mutation set, exacerbates toxicity PMID:27693355
- TIS11: overexpression, systematic mutation set, exacerbates toxicity PMID:27693355
- TOP1: overexpression, systematic mutation set, exacerbates toxicity PMID:27693355
- TPK2: overexpression, systematic mutation set, exacerbates toxicity PMID:27693355
- TPK3: overexpression, systematic mutation set, exacerbates toxicity PMID:27693355
- TRM11: overexpression, systematic mutation set, exacerbates toxicity PMID:27693355
- TRM44: overexpression, systematic mutation set, exacerbates toxicity PMID:27693355
- TUB2: overexpression, systematic mutation set, exacerbates toxicity PMID:27693355
- TUP1 (chromatin-silencing transcriptional regulator TUP1): null, classical genetics PMID:35123133
- UBC11: null, systematic mutation set PMID:31024033
- UBP3: overexpression, systematic mutation set, exacerbates toxicity PMID:27693355; null, systematic mutation set PMID:31024033
- UBX7 (Ubx7p): overexpression, systematic mutation set, exacerbates toxicity PMID:27693355
- UCC1: overexpression, systematic mutation set, exacerbates toxicity PMID:27693355
- UFD2: null, systematic mutation set PMID:31024033
- ULP1: overexpression, systematic mutation set, exacerbates toxicity PMID:27693355
- ULP2: overexpression, systematic mutation set, exacerbates toxicity PMID:27693355
- UPC2: overexpression, systematic mutation set, exacerbates toxicity PMID:27693355
- URA4 (dihydroorotase): null, systematic mutation set PMID:31024033
- URE2: overexpression, systematic mutation set, exacerbates toxicity PMID:27693355
- VAC7: overexpression, systematic mutation set, exacerbates toxicity PMID:27693355
- VHS1: overexpression, systematic mutation set, exacerbates toxicity PMID:27693355
- VHS2 (Vhs2p): overexpression, systematic mutation set, exacerbates toxicity PMID:27693355
- VIK1: overexpression, systematic mutation set, exacerbates toxicity PMID:27693355
- VIR1: overexpression, systematic mutation set, exacerbates toxicity PMID:27693355
- VPH1 (H(+)-transporting V0 sector ATPase subunit a): overexpression, systematic mutation set, exacerbates toxicity PMID:27693355
- VPS21: overexpression, systematic mutation set, exacerbates toxicity PMID:27693355
- VPS27: overexpression, systematic mutation set, exacerbates toxicity PMID:27693355
- VPS5 (sorting nexin 1): null, systematic mutation set PMID:31024033
- VTC3: overexpression, systematic mutation set, exacerbates toxicity PMID:27693355
- VTS1: overexpression, systematic mutation set, exacerbates toxicity PMID:27693355
- WHI2: null, systematic mutation set PMID:31024033
- WHI5: overexpression, systematic mutation set, exacerbates toxicity PMID:27693355
- WWM1: overexpression, systematic mutation set, exacerbates toxicity PMID:27693355
- XRN1: overexpression, systematic mutation set, exacerbates toxicity PMID:27693355
- YBL029W: overexpression, systematic mutation set, exacerbates toxicity PMID:27693355
- YCK1: overexpression, systematic mutation set, exacerbates toxicity PMID:27693355
- YCK3: overexpression, systematic mutation set, exacerbates toxicity PMID:27693355
- YDL012C: overexpression, systematic mutation set, exacerbates toxicity PMID:27693355
- YDR431W: null, systematic mutation set PMID:31024033
- YFH1: overexpression, systematic mutation set, exacerbates toxicity PMID:27693355
- YGK1: overexpression, systematic mutation set, exacerbates toxicity PMID:27693355
- YGR017W: overexpression, systematic mutation set, exacerbates toxicity PMID:27693355
- YHR130C: null, systematic mutation set PMID:31024033
- YHR131C: overexpression, systematic mutation set, exacerbates toxicity PMID:27693355
- YIL055C: overexpression, systematic mutation set, exacerbates toxicity PMID:27693355
- YLR001C: overexpression, systematic mutation set, exacerbates toxicity PMID:27693355
- YMD8: overexpression, systematic mutation set, exacerbates toxicity PMID:27693355
- YML083C: overexpression, systematic mutation set, exacerbates toxicity PMID:27693355
- YMR155W: overexpression, systematic mutation set, exacerbates toxicity PMID:27693355
- YMR209C: null, systematic mutation set PMID:31024033
- YOR296W: overexpression, systematic mutation set, exacerbates toxicity PMID:27693355
- YOX1: overexpression, systematic mutation set, exacerbates toxicity PMID:27693355
- YPT35: null, systematic mutation set PMID:31024033
- YTA7: overexpression, systematic mutation set, exacerbates toxicity PMID:27693355
